# alpha^+^ Thalassemia

Organism: Homo sapiens
Source: DisGeNET, all sources
Class: Disease or Syndrome

Score 0.1 to 0.3 (7):
- HBA2 (hemoglobin subunit alpha 2)
- ATRX (ATRX chromatin remodeler)
- G6PD (glucose-6-phosphate dehydrogenase)
- HBA1 (hemoglobin subunit alpha 1)
- HBB (hemoglobin subunit beta)
- HBG2 (hemoglobin subunit gamma 2)
- SEA (S13 erythroblastosis (avian) oncogene homolog)

Score below 0.1, mostly text-mined (85):
- HBZ (hemoglobin subunit zeta)
- ATR (ATR checkpoint kinase)
- PMCH (pro-melanin concentrating hormone)
- UGT1A1 (UDP glucuronosyltransferase family 1 member A1)
- COL9A1 (collagen type IX alpha 1 chain)
- COL9A2 (collagen type IX alpha 2 chain)
- COL9A3 (collagen type IX alpha 3 chain)
- COMP (cartilage oligomeric matrix protein)
- HBG1 (hemoglobin subunit gamma 1)
- SCN8A (sodium voltage-gated channel alpha subunit 8)
- HP (haptoglobin)
- MYB (MYB proto-oncogene, transcription factor)
- HBS1L (HBS1 like translational GTPase)
- RN7SL263P (RNA, 7SL, cytoplasmic 263, pseudogene)
- DAXX (death domain associated protein)
- EPO (erythropoietin)
- TP53 (tumor protein p53)
- BCL11A (BCL11 transcription factor A)
- DOCK11 (dedicator of cytokinesis 11)
- OR10A4 (olfactory receptor family 10 subfamily A member 4)
- ACTB (actin beta)
- ADCY9 (adenylate cyclase 9)
- ARR3 (arrestin 3)
- CASR (calcium sensing receptor)
- RUNX1 (RUNX family transcription factor 1)
- CD19 (CD19 molecule)
- CD34 (CD34 molecule)
- CD36 (CD36 molecule (CD36 blood group))
- CD37 (CD37 molecule)
- CEBPD (CCAAT enhancer binding protein delta)
- CR1 (complement C3b/C4b receptor 1 (Knops blood group))
- CXADR (CXADR cell adhesion molecule)
- DAP (death associated protein)
- F3 (coagulation factor III, tissue factor)
- FCGRT (Fc gamma receptor and transporter)
- HBQ1 (hemoglobin subunit theta 1)
- HFE (homeostatic iron regulator)
- HMOX1 (heme oxygenase 1)
- LMNA (lamin A/C)
- MSMB (microseminoprotein beta)
- MST1 (macrophage stimulating 1)
- MTHFR (methylenetetrahydrofolate reductase)
- POLA1 (DNA polymerase alpha 1, catalytic subunit)
- PGD (phosphogluconate dehydrogenase)
- PKD1 (polycystin 1, transient receptor potential channel interacting)
- PRKAR1A (protein kinase cAMP-dependent type I regulatory subunit alpha)
- PSMA5 (proteasome 20S subunit alpha 5)
- RAG2 (recombination activating 2)
- RASA1 (RAS p21 protein activator 1)
- SMARCA2 (SWI/SNF related BAF chromatin remodeling complex subunit ATPase 2)
- SMARCA4 (SWI/SNF related BAF chromatin remodeling complex subunit ATPase 4)
- SPG7 (SPG7 matrix AAA peptidase subunit, paraplegin)
- TEK (TEK receptor tyrosine kinase)
- TERC (telomerase RNA component)
- TFRC (transferrin receptor)
- TGFBR3 (transforming growth factor beta receptor 3)
- VCAM1 (vascular cell adhesion molecule 1)
- HBFQTL2 (hereditary persistence of fetal hemoglobin, heterocellular)
- NPRL3 (NPR3 like, GATOR1 complex subunit)
- RNGTT (RNA guanylyltransferase and 5'-phosphatase)
- RGS6 (regulator of G protein signaling 6)
- AP5Z1 (adaptor related protein complex 5 subunit zeta 1)
- NR1I3 (nuclear receptor subfamily 1 group I member 3)
- TRIM13 (tripartite motif containing 13)
- ZMPSTE24 (zinc metallopeptidase STE24)
- SLCO1B1 (solute carrier organic anion transporter family member 1B1)
- KLF1 (KLF transcription factor 1)
- FASTK (Fas activated serine/threonine kinase)
- UGT1A10 (UDP glucuronosyltransferase family 1 member A10)
- UGT1A8 (UDP glucuronosyltransferase family 1 member A8)
- UGT1A7 (UDP glucuronosyltransferase family 1 member A7)
- UGT1A6 (UDP glucuronosyltransferase family 1 member A6)
- UGT1A4 (UDP glucuronosyltransferase family 1 member A4)
- LUC7L (LUC7 like)
- HAMP (hepcidin antimicrobial peptide)
- ZNF410 (zinc finger protein 410)
- NSD1 (nuclear receptor binding SET domain protein 1)
- TMPRSS13 (transmembrane serine protease 13)
- ATAD1 (ATPase family AAA domain containing 1)
- LMLN (leishmanolysin like peptidase)
- FTMT (ferritin mitochondrial)
- SCLT1 (sodium channel and clathrin linker 1)
- EPGN (epithelial mitogen)
- MIR144 (microRNA 144)
- CXADRP1 (CXADR pseudogene 1)

UMLS: C1456873
